Organism: Homo sapiens
Source: Probes & Drugs

Targets (4):
- NPC1 (NPC intracellular cholesterol transporter 1): biochemical pActivity 6.4
- PHKA2 (phosphorylase kinase regulatory subunit alpha 2): biochemical pActivity 4.55
- RAB9A (RAB9A, member RAS oncogene family): biochemical pActivity 6.3
- RORC (RAR related orphan receptor C): biochemical pActivity 4.9

Compound: OAC3
